# TORC1 signaling (GO:0038202)

Organism: Homo sapiens
Source: miEAA, GO Annotations indirect mature

microRNAs (244):
hsa-miR-1183, hsa-miR-4495, hsa-miR-424-5p, hsa-miR-6817-3p, hsa-miR-548e-3p, hsa-miR-548ae-3p, hsa-miR-193a-5p, hsa-miR-4722-5p, hsa-miR-181b-5p, hsa-miR-744-5p, hsa-miR-4251, hsa-miR-6756-5p, hsa-miR-3941, hsa-miR-129-2-3p, hsa-miR-93-5p, hsa-miR-5582-3p, hsa-miR-484, hsa-miR-548s, hsa-miR-1207-5p, hsa-miR-101-3p, hsa-miR-489-3p, hsa-miR-6877-3p, hsa-miR-330-5p, hsa-miR-766-3p, hsa-miR-6849-3p,
hsa-miR-642a-5p, hsa-miR-514b-3p, hsa-miR-548j-3p, hsa-miR-4421, hsa-miR-548ai, hsa-miR-199a-3p, hsa-miR-125a-5p, hsa-miR-20a-5p, hsa-miR-4329, hsa-miR-6165, hsa-miR-7152-5p, hsa-miR-92a-2-5p, hsa-miR-3124-3p, hsa-miR-5194, hsa-miR-6836-5p, hsa-miR-7112-5p, hsa-miR-548d-3p, hsa-miR-2467-3p, hsa-miR-146b-5p, hsa-miR-4778-3p, hsa-miR-548c-3p, hsa-miR-573, hsa-let-7f-5p, hsa-miR-548am-3p, hsa-miR-30c-5p,
hsa-miR-3191-3p, hsa-miR-124-3p, hsa-miR-26a-5p, hsa-miR-210-5p, hsa-miR-6761-5p, hsa-miR-3190-5p, hsa-miR-4699-5p, hsa-miR-3924, hsa-miR-3200-5p, hsa-miR-5699-3p, hsa-miR-3184-5p, hsa-miR-3977, hsa-miR-3188, hsa-miR-516b-3p, hsa-miR-4765, hsa-miR-1343-3p, hsa-miR-548f-3p, hsa-miR-6782-5p, hsa-miR-548ac, hsa-miR-5011-5p, hsa-miR-6779-3p, hsa-miR-373-3p, hsa-miR-100-5p, hsa-miR-6788-3p, hsa-miR-99b-5p,
hsa-miR-6740-3p, hsa-miR-140-5p, hsa-miR-570-5p, hsa-miR-6785-3p, hsa-miR-6870-5p, hsa-miR-1277-5p, hsa-miR-514a-3p, hsa-miR-155-5p, hsa-miR-7844-5p, hsa-miR-7162-5p, hsa-miR-548ah-5p, hsa-miR-539-5p, hsa-miR-374a-5p, hsa-miR-4661-5p, hsa-miR-548h-3p, hsa-miR-6081, hsa-miR-6738-5p, hsa-miR-362-3p, hsa-miR-329-3p, hsa-miR-6824-5p, hsa-miR-4278, hsa-miR-3616-5p, hsa-miR-6794-5p, hsa-miR-30e-5p, hsa-miR-4795-5p,
hsa-miR-3613-3p, hsa-miR-491-5p, hsa-miR-501-5p, hsa-miR-218-5p, hsa-miR-3163, hsa-miR-548z, hsa-miR-423-5p, hsa-miR-6819-3p, hsa-miR-6839-5p, hsa-miR-1287-5p, hsa-miR-26b-5p, hsa-miR-6132, hsa-miR-6834-5p, hsa-miR-5586-3p, hsa-miR-516a-3p, hsa-miR-24-1-5p, hsa-miR-4297, hsa-miR-4659b-3p, hsa-miR-4326, hsa-miR-4651, hsa-miR-30a-5p, hsa-miR-6875-3p, hsa-miR-6792-5p, hsa-miR-519d-3p, hsa-miR-526b-3p,
hsa-miR-6830-3p, hsa-miR-7156-3p, hsa-miR-17-5p, hsa-miR-877-3p, hsa-miR-144-3p, hsa-miR-221-3p, hsa-miR-4446-5p, hsa-miR-548aq-3p, hsa-miR-519c-3p, hsa-miR-1226-5p, hsa-miR-608, hsa-miR-215-5p, hsa-miR-4446-3p, hsa-miR-939-5p, hsa-miR-183-5p, hsa-miR-548az-3p, hsa-miR-296-3p, hsa-miR-128-3p, hsa-miR-20b-5p, hsa-miR-6844, hsa-miR-7850-5p, hsa-miR-2115-5p, hsa-miR-6873-3p, hsa-miR-5581-5p, hsa-miR-606,
hsa-miR-3678-3p, hsa-miR-497-5p, hsa-miR-548ba, hsa-miR-6505-5p, hsa-miR-548a-3p, hsa-miR-136-5p, hsa-let-7a-5p, hsa-miR-3145-3p, hsa-miR-34a-5p, hsa-miR-4490, hsa-miR-6789-5p, hsa-miR-8062, hsa-miR-7976, hsa-miR-3926, hsa-miR-6895-3p, hsa-miR-877-5p, hsa-miR-548ah-3p, hsa-miR-548p, hsa-miR-6823-5p, hsa-miR-503-5p, hsa-miR-4452, hsa-miR-8485, hsa-miR-548e-5p, hsa-miR-3135b, hsa-miR-1248,
hsa-miR-4687-5p, hsa-miR-30d-5p, hsa-miR-1914-3p, hsa-miR-7110-3p, hsa-let-7c-5p, hsa-let-7b-5p, hsa-miR-6829-5p, hsa-miR-759, hsa-miR-27b-3p, hsa-miR-4723-5p, hsa-miR-410-3p, hsa-miR-548aj-3p, hsa-miR-6810-5p, hsa-miR-6860, hsa-miR-4659a-3p, hsa-miR-16-5p, hsa-miR-99a-5p, hsa-miR-205-5p, hsa-miR-6766-5p, hsa-miR-519a-3p, hsa-miR-129-1-3p, hsa-miR-6734-5p, hsa-miR-496, hsa-miR-874-5p, hsa-miR-92b-5p,
hsa-miR-6753-5p, hsa-miR-6721-5p, hsa-miR-3158-5p, hsa-miR-548ar-3p, hsa-miR-5047, hsa-miR-192-5p, hsa-miR-378j, hsa-miR-548bb-3p, hsa-miR-4652-5p, hsa-miR-27a-3p, hsa-miR-106a-5p, hsa-miR-374b-5p, hsa-miR-92a-3p, hsa-miR-224-5p, hsa-miR-520b-3p, hsa-miR-646, hsa-miR-520c-3p, hsa-miR-24-3p, hsa-miR-7111-5p, hsa-miR-3609, hsa-miR-1301-3p, hsa-miR-3144-5p, hsa-miR-3074-5p, hsa-miR-106b-5p, hsa-miR-190a-3p,
hsa-miR-615-3p, hsa-miR-488-5p, hsa-miR-331-3p, hsa-miR-6783-3p, hsa-miR-548x-3p, hsa-miR-30b-5p, hsa-miR-1343-5p, hsa-miR-6806-5p, hsa-miR-655-5p, hsa-miR-519b-3p, hsa-miR-603, hsa-miR-5698, hsa-miR-6748-3p, hsa-miR-24-2-5p, hsa-miR-4763-3p, hsa-miR-196b-5p, hsa-miR-4716-3p, hsa-miR-3611, hsa-miR-548ag
